DDX41-related hematologic malignancy predisposition syndrome
Homo sapiens, GenCC gene-disease validity submissions

Identifier: MONDO:0014809

Genes (1):
- DDX41 (DEAD-box helicase 41): definitive (autosomal dominant, Ambry Genetics); definitive (autosomal dominant, ClinGen) PMID:25920683 PMID:26712909; strong (autosomal dominant, Genomics England PanelApp); strong (autosomal dominant, Labcorp Genetics (formerly Invitae)) PMID:25920683 PMID:26712909; 1 more
